# cellular response to vascular endothelial growth factor stimulus

Organism: Mus musculus
Source: Gene Ontology annotations
Aspect: biological process
Evidence codes: IBA biological aspect of ancestor; IDA direct assay; IEA electronic annotation; IGI genetic interaction; IMP mutant phenotype; ISO sequence orthology; ISS sequence or structural similarity

Any process that results in a change in state or activity of a cell (in terms of movement, secretion, enzyme production, gene expression, etc.) as a result of a vascular endothelial growth factor stimulus.

Genes annotated directly (13):
- Akt1 (Akt serine/threonine kinase 1): acts upstream of or within, IDA PMID:25139353
- Dab2ip (disabled 2 interacting protein): involved in, IDA PMID:19033661; IEA; ISO
- Flt1 (FMS-like tyrosine kinase 1): involved in, ISO
- Gab1 (growth factor receptor bound protein 2-associated protein 1): involved in, IDA (occurs in aortic endothelial cell) PMID:17178724
- Gas1 (growth arrest specific 1): involved in, IEA
- Mapk14 (mitogen-activated protein kinase 14): involved in, ISO
- Mapkapk2 (MAP kinase-activated protein kinase 2): involved in, IBA; IEA; ISO
- Nrp1 (neuropilin 1): involved in, IMP PMID:24401374
- Ramp2 (receptor (calcitonin) activity modifying protein 2): involved in, IMP PMID:18097473
- Sema6a (sema domain, transmembrane domain (TM), and cytoplasmic domain, (semaphorin) 6A): involved in, ISO
- Sphk1 (sphingosine kinase 1): involved in, IDA PMID:25417698; IEA; ISO
- Vegfa (vascular endothelial growth factor A): involved in, IGI with Nrp1 PMID:24401374; IEA; ISO
- Xbp1 (X-box binding protein 1): involved in, ISS; ISO

Genes annotated directly: involved in, IEA; ISO (8):
Egr3 Prkd2 Spry2 Nr4a1 Hspb1 Map2k3 Anxa1 Flt4

Genes annotated directly: involved in, ISS; IEA; ISO (6):
Dll4 Ern1 Itgb1bp1 Kdr Notch1 Prkd1

Further genes annotated to more specific terms (16):
- Nrp2 (neuropilin 2)
- Vegfc (vascular endothelial growth factor C)
- Pdgfra (platelet derived growth factor receptor, alpha polypeptide)
- Foxc1 (forkhead box C1)
- Pik3cd (phosphatidylinositol-4,5-bisphosphate 3-kinase catalytic subunit delta)
- Pdgfrb (platelet derived growth factor receptor, beta polypeptide)
- Fbxw7as1 (F-box and WD-40 domain protein 7 antisense transcript 1)
- Vegfb (vascular endothelial growth factor B)
- Pik3ca (phosphatidylinositol-4,5-bisphosphate 3-kinase catalytic subunit alpha)
- Myo1c (myosin IC)
- Pgf (placental growth factor)
- Nus1 (NUS1 dehydrodolichyl diphosphate synthase subunit)
- Hspa12b (heat shock protein family A (Hsp70) member 12B)
- Vegfd (vascular endothelial growth factor D)
- Fam222a (family with sequence similarity 222, member A)
- Rela (Rela proto-oncogene, NFKB subunit)

Identifier: GO:0035924
Synonyms: cellular response to vascular endothelial growth factor; cellular response to VEGF
Parent terms: is a cellular response to growth factor stimulus
Child terms with annotated genes: vascular endothelial growth factor signaling pathway (22)
